Organism: Homo sapiens
Source: miEAA, miRTarBase mature

microRNAs (1):
hsa-miR-1-3p

microRNA set: RGN
